Organism: Homo sapiens
Source: Probes & Drugs

Targets (13):
- GSC2 (goosecoid homeobox 2): modulator
- OPRM1 (opioid receptor mu 1): biochemical pActivity 5.11
- CHRM1 (cholinergic receptor muscarinic 1): cellular pActivity 5.04
- TBXA2R (thromboxane A2 receptor): cellular pActivity 5.15
- PGR (progesterone receptor): biochemical pActivity 5.41
- ESR1 (estrogen receptor 1): biochemical pActivity 5.14
- UBE2M (ubiquitin conjugating enzyme E2 M): biochemical pActivity 4.77
- SLC6A2 (solute carrier family 6 member 2): biochemical pActivity 4.83
- ABCG2 (ATP binding cassette subfamily G member 2 (JR blood group)): biochemical pActivity 4.68
- NEDD8 (NEDD8 ubiquitin like modifier): biochemical pActivity 4.77
- SLC6A3 (solute carrier family 6 member 3): biochemical pActivity 4.66
- PDE4A (phosphodiesterase 4A): biochemical pActivity 4.53
- ADORA3 (adenosine A3 receptor): biochemical pActivity 4.94

Compound: MICAFUNGIN
